GO term: cerebral cortex development
Species: Homo sapiens
Database: Gene Ontology annotations
Description: The progression of the cerebral cortex over time from its initial formation until its mature state. The cerebral cortex is the outer layered region of the telencephalon.
Identifier: GO:0021987
Parent terms: is a animal gross anatomical part developmental process; part of pallium development
Child terms with annotated genes: cerebral cortex cell migration (30); superior temporal gyrus development (2)
Aspect: biological process
Evidence codes: IBA biological aspect of ancestor; IDA direct assay; IEA electronic annotation; IEP expression pattern; IMP mutant phenotype; ISS sequence or structural similarity

Genes annotated directly (17):
- NOTCH2NLA (notch 2 N-terminal like A): involved in, IDA PMID:29561261; IDA PMID:29856954; IEA
- WDR62 (WD repeat domain 62): involved in, IMP PMID:20729831
- BTBD3 (BTB domain containing 3): involved in, ISS; IBA
- FOXP2 (forkhead box P2): involved in, IEP PMID:18987363
- NDE1 (nudE neurodevelopment protein 1): involved in, IMP PMID:21529752
- TMEM14B (transmembrane protein 14B): involved in, IMP PMID:29033352
- NOTCH2NLC (notch 2 N-terminal like C): involved in, IDA PMID:29561261; IDA PMID:29856954; IEA
- KIF26A (kinesin family member 26A): involved in, IMP PMID:36228617
- PAFAH1B1 (platelet activating factor acetylhydrolase 1b regulatory subunit 1): involved in, IMP PMID:9063735
- NOTCH2NLB (notch 2 N-terminal like B): involved in, IDA PMID:29561261; IDA PMID:29856954; IDA PMID:29856955; IEA
- SRGAP2C (SLIT-ROBO Rho GTPase activating protein 2C): involved in, IDA PMID:27373832; IDA PMID:34707291
- ARHGAP11B (Rho GTPase activating protein 11B): involved in, IDA PMID:25721503; IDA PMID:27957544; IDA PMID:31883789; IDA PMID:33938018
- NARS1 (asparaginyl-tRNA synthetase 1): involved in, IMP PMID:32788587
- NPY (neuropeptide Y): involved in, IEP PMID:9067840
- CNTNAP2 (contactin associated protein 2): involved in, IEP PMID:18179893; IEP PMID:18987363
- TRAPPC9 (trafficking protein particle complex subunit 9): involved in, IMP PMID:20004763
- KIF14 (kinesin family member 14): involved in, ISS; IBA; IEA

Genes annotated directly: involved in, ISS; IEA (7):
AKIRIN2, CCDC85C, COL3A1, NTRK2, PALS1, PHACTR1, PLCB1

Genes annotated directly: involved in, IEA (28):
BNIP3 MDK SMC2 GART LRP8 PPP1R9B XAB2 CSNK2A2 MCPH1 NCOA1 TUBB2A TBR1 FOS EOMES DMD NCAPG2 GRIA1 TUBA1A FLNA SLC2A1 ATIC SRD5A1 SMC4 SLC38A2 BLOC1S2
NEFL PAX6 KCNA2

Genes annotated directly: involved in, ISS (7):
NSUN5 BBS4 NF1 MGARP BBS2 MKKS FAT4

Further genes annotated to more specific terms (27):
ADAT2, ADAT3, ADGRG1, CDK5R1, DAB1, DAB2IP, DISC1, DIXDC1, EFHC1, FGF13, GSK3B, HTR6, LAMB1, LHX6, MBOAT7, NDEL1, P2RY12, PEX13, RELN, ROBO1, RTN4, SLIT2, SOCS7, SRGAP2, SUN1,
SUN2, ZMIZ1
